# syntaxin binding

Organism: Drosophila melanogaster
Source: Gene Ontology annotations
Aspect: molecular function
Evidence codes: IBA biological aspect of ancestor; IPI physical interaction; ISS sequence or structural similarity

Binding to a syntaxin, a SNAP receptor involved in the docking of vesicles.

Genes annotated directly (8):
- car (carnation): contributes to, IPI with Syx17 PMID:24554766 | enables, IPI with Syx16 PMID:19158398
- Snap24 (Synaptosomal-associated protein 24kDa): enables, ISS; IBA
- dor (deep orange): contributes to, IPI with Syx17 PMID:24554766
- Bet1 (Blocked early in transport 1): enables, ISS
- Vps33B (Vacuolar protein sorting 33B): enables, IPI with Syx16, Syx7 PMID:19158398
- Slh (SLY-1 homologous): enables, ISS; IBA
- Vps52 (Vacuolar protein sorting 52): enables, ISS; IBA
- Vps16A (Vacuolar protein sorting 16A): contributes to, IPI with Syx17 PMID:24554766

Genes annotated directly: enables, IBA (8):
Syb, scat, Snap29, nSyb, Rop, Snap25, Tomosyn, l(2)gl

Further genes annotated to more specific terms (1):
- unc-13 (unc-13)

Identifier: GO:0019905
Parent terms: is a SNARE binding
Child terms with annotated genes: syntaxin-1 binding (1)
